Gene list: MP_ABSENT_ESTRUS
Species: Mus musculus
Database: MSigDB 2026.2.Mm, Mammalian Phenotype Ontology
Description: absence or failure of the estrous phase of the estrous cycle in female animals
Exact source: MP:0009021

Members (7):
Atm, Foxa2, Lepr, Lhcgr, Nr2f2, Ptprs, Timp1
